Organism: Arabidopsis thaliana
Source: Gene Ontology annotations
Aspect: molecular function
Evidence codes: IDA direct assay; IEA electronic annotation

Genes annotated directly (1):
- AAT (aspartate aminotransferase): enables, IDA PMID:20883697; IDA PMID:21102469; IEA

Shown not to apply (1):
- ASP5 (aspartate aminotransferase 5): enables, IDA PMID:20883697

GO term: L-aspartate:prephenate transaminase activity
Catalysis of the reaction: L-arogenate + oxaloacetate = prephenate + L-aspartate.
Identifier: GO:0033853
Synonyms: aspartate-prephenate aminotransferase activity
Parent terms: is a amino acid transaminase activity
